cold-induced sweating syndrome 3
Xenopus tropicalis, Alliance of Genome Resources disease annotations

A cold-induced sweating syndrome that has material basis in homozygous mutation in the KLHL7 gene on chromosome 7p15.

Identifier: DOID:0080331
Synonyms: CISS3; Crisponi/cold-induced sweating syndrome 3; PERCHING; PERCHING syndrome
Parent terms: is a cold-induced sweating syndrome
Evidence codes: IEA electronic annotation

Associated genes (1):
- klhl7 (kelch like family member 7): implicated via orthology, IEA based on KLHL7 (Hsa)
